Organism: Homo sapiens
Source: ChEA3 tissue library, pancreas
Content: genes co-expressed with the factor in samples of this tissue

Co-expressed genes (300):
RP11-529O20.2, CH17-132F21.4, RP11-213N20.1, RP4-669B10.6, AC171558.2, NEK4P2, SNX3P1X, ZNF885P, AC011431.1, RP11-609L23.3, RP11-38O23.7, RP11-61K20.1, CTD-2299I21.1, RP11-382H24.2, TRBV16, MICOS10P2, RP11-355B11.1, RP11-294C11.1, RP1-95L4.2, ACTRT2, HCFC2P1, PRYP5, MTND5P22, AP000654.5, RP5-1049N15.2,
BPIFA1, RP11-477J21.2, AVP, ZNRF2P3, Z84721.4, RP5-1065J22.2, GRPEL2P1, OR7E130P, RP4-590F24.1, PRYP6, ASCL1, KATNBL1P4, GRIN3B, TMPRSS6, CLDN3, USP9YP13, RP1-91J24.1, GNL2P1, RP5-827A12.2, CTD-2146O16.1, ZNF839P1, TMPRSS11GP, CRHR1, CDKN1C, SNAI1P1,
HES5, AC010525.5, OXT, RP11-5P18.1, RP11-758M4.3, RP11-510N19.2, UNCX, PRSS38, GHRL, RP11-421E17.4, DBX1, SOX1, RP11-63K6.4, ATP5MGP6, CTC-412M14.6, FAM120A2P, AC007253.1, GADD45G, PCSK1N, CH17-124M20.1, SOX3, RP11-476I15.6, AC018755.16, POU3F4, POU3F2,
OR1Q1, NEUROD4, B3GNT8, HOXD4, RP11-228O6.2, MTND2P23, SEL1L2, ID1, ENDOG, HOXD3, PTP4A1P2, C1QL1, RFX4, GSX2, SDHDP6, POU3F3, BPIFA2, HMGN1P24, JUNB, RP11-122G18.9, FAM181A, RP11-247C2.1, CRB2, RP11-599B13.6, CALY,
AC079907.1, LMO1, SDK2, NTNG2, RP11-545G3.2, RASD1, SLC6A5, SEMA5B, MPPED1, DIPK1B, CEBPD, CDC34, MYBPHL, RP11-645C24.4, GCGR, SMARCD3, NPW, RP4-785J1.1, PAX3, H3P6, KLF4P1, MNX1, NCAN, AC009336.19, CNTN2,
VANGL2, PHB1P11, MSI1, SRRM3, AC138647.1, DPYSL5, RP11-688D15.1, RP5-892G5.2, TMEM238, NEFL, RP11-1379J22.7, TLK2P1, STMN4, RNASEK, HOXD1, ARL4D, MEIS3, TGFBR3L, TPGS1, TNPO1P1, TMEM61, OR2A2, PAGE2, SAMD11, NHLH1,
METRN, PHF21B, CRYGD, DDX39BP1, SCAND1, ID4, TMEM190, RP11-175G14.2, CYCSP28, KCTD8, CFAP90, NELL2, SYNGR3, NDUFB4P8, CNN2P2, RP11-116B19.2, HPN, NICOL1, VENTXP6, CAMKV, SELENOW, FGFBP3, F12, LBX1, TAMALIN,
CELSR2, C2CD4B, WSB1, OFD1P4Y, PPP1R35, HSPE1P19, TFAP2B, CRELD1, CD99, COMTD1, PCDH19, OTP, ARF5, MIF, COX7A1, RP11-46H11.2, TUBB2B, SCRT2, MARCKS, H2BW1, STX16-NPEPL1, CNTFR, NEUROG1, KIRREL3, RPL21P122,
IGDCC3, VCX3A, ZNF580, RP11-498M14.1, POM121L4P, EGFL7, CRB3, AGPAT2, TRAPPC13P1, RP11-763B22.7, SYNE4, SMARCE1P4, RPL23AP36, LRRC4B, AC087163.3, GFRA3, SSBP4, RP11-56P9.6, ROMO1, NDUFA3, BBLN, IER2, LCN12, FNDC5, MTCO2P15,
IMMP1LP2, LINC03041, FBXL15, SCN1B, KCNQ2, KNDC1, SEPTIN7P5, SALL1, GOLGA2P6, TSC22D1, CR392000.1, NDUFA13, C2orf69P3, HSFY1, PGAM3P, RAB26, AC007325.4, CARTPT, RBP1, ZSCAN18, RP11-174E22.2, NDNF, RP11-65B7.2, CD72, PGAM2,
AC019070.1, GFRA1, HES6, RTL8C, CXXC5, TECR, HOXA4, OR1N2, RP11-315D13.1, NAT14, NRXN3, TMEM176A, VCX, NR2F6, FAM171A2, SELENOWP1, ASPDH, RTL8B, RGS16, SOX2, PGAM1P3, KLHDC8B, UCHL1, P2RX4, RP11-23J9.3,
SF3B5, BX842568.1, TNFRSF12A, WNT6, OLIG1, RP3-461P17.6, SLIT1, BTG2, IRF2BPL, FAM131C, RPS18P13, FFAR1, BNIP3P22, CPZ, RP11-325K19.6, RPRM, PEMT, PLD3, RP11-216N14.5, RAB24, TLX3, ZNF775, IGF2, SOCS1, RP11-178H8.3

Transcription factor: NKX1-1 (NK1 homeobox 1)
